Organism: Homo sapiens
Source: DSigDB
Evidence: Therapeutic Target Database

Inhibitor (4):
- NR1I2 (nuclear receptor subfamily 1 group I member 2)
- NR1H2 (nuclear receptor subfamily 1 group H member 2)
- NR3C1 (nuclear receptor subfamily 3 group C member 1)
- NR1H3 (nuclear receptor subfamily 1 group H member 3)

Compound: WAY-214950
